Gene set: Fatty Acids, Nonesterified
Species: Homo sapiens
Database: Harmonizome dataset CTD Gene-Chemical Interactions
Link: http://ctdbase.org/detail.go?type=chem&acc=D005230
Set type: chemical
Association: gene-chemical associations by manual literature curation
Measurement: association by literature curation

Genes (41):
ACACA ADRB3 AGT AGTR2 ALB ANGPTL4 ATF6 BCL2 BCL2L1 CAPN2 CASP12 CASP3 CAT CCK DDIT3 EIF2AK3 ERN1 FASN FGF19 GCG GH1 GHRH GPX1 HCAR2 IL1B
INS LIPE LPL NFE2L2 NOS3 NR1H4 ORAI1 PLTP PNLIP PPARA PPARD SOD1 SOD2 SREBF1 STIM1 TRIB3
